Organism: Canis lupus familiaris
Source: Gene Ontology annotations
Aspect: biological process
Further genes annotated only to more specific terms: 357
Evidence codes: IEA electronic annotation

Genes annotated directly: involved in, IEA (7):
HGF, MACF1, MUL1, PIK3CD, PRKN, ROBO1, ROBO2

GO term: regulation of anatomical structure morphogenesis
Any process that modulates the frequency, rate or extent of anatomical structure morphogenesis.
Identifier: GO:0022603
Synonyms: regulation of morphogenesis
Parent terms: is a regulation of developmental process
Regulates: regulates anatomical structure morphogenesis
Child terms with annotated genes: inhibition of neuroepithelial cell differentiation (1); regulation of germinal center formation (2); regulation of gastrulation (3); regulation of mitochondrial fusion (9); regulation of somitogenesis (2); regulation of cell morphogenesis (103); regulation of angiogenesis (141); regulation of dendrite morphogenesis (23); regulation of axonogenesis (47); regulation of blood vessel remodeling (1); regulation of morphogenesis of a branching structure (22); regulation of dendritic spine morphogenesis (17); regulation of mitochondrial fission (15); regulation of lymphangiogenesis (1); regulation of morphogenesis of an epithelium (30); regulation of artery morphogenesis (2); regulation of animal organ morphogenesis (25); negative regulation of blood vessel morphogenesis (52)
